RFPL4A (Homo sapiens): relations recorded in curated interaction databases

RFPL4A interacts with FAM90A1 (IntAct/BioGRID) [PMID 26186194, 28514442, 33961781]; KCNRG (IntAct/BioGRID) [PMID 32296183]; RFPL4B (IntAct/BioGRID) [PMID 26186194, 28514442, 33961781].